# PMC8650232-12865 2021 464 MOESM10 ESM.xlsx-Table S7B-up Enrich motif2TF-Unnamed 2

Organism: Homo sapiens
Source: Enrichr library Rummagene signatures
Set type: gene sets mined from supplementary tables of open-access papers
Resource: https://rummagene.com/

Labelled up (125):
GSC2 OTX1 BSX RFX4 EN2 NR4A2 KLF15 GBX1 TBX1 LBX2 TEAD3 NFYB GLIS2 SPIB HOXA7 TLX2 IRF9 PITX2 IRF8 RBPJ ELF4 TBX4 THRB CUX1 TEAD1
SP4 STAT3 NFYC GATA5 ELF2 TBX2 ELF1 OTX2 TBX5 HOXB2 ETS2 ELF3 NKX2-2 EN1 MSX1 EGR4 TBR1 EGR3 GATA4 PPARD MGA ESRRB IRF2 EGR1 HOXB3
SREBF1 THAP11 TEAD2 IRF6 EHF TBX20 ETV2 PDX1 RHOXF1 E2F7 SREBF2 E2F6 BARX1 MZF1 NR2C2 ZNF740 SIX1 MSX2 ISL2 PITX1 NFYA GATA2 NR6A1 GBX2 KLF16
ZBTB7A NKX2-8 IRF7 TFAP2A GATA3 IRF3 NR5A1 PRDM1 GSC GABPA HESX1 IRF1 NR2F1 VEZF1 NKX2-5 GATA6 GATA1 CTCFL HNF4A RFX2 SPI1 IRF5 PITX3 LHX1 STAT1
TBX15 GSX2 SIX2 EGR2 NR4A1 ESRRA TFDP1 MYB MEF2C IRF4 KLF5 ELF5 TEAD4 NR2F2 RFX3 CUX2 TFDP3 NKX2-3 NFATC2 TBX18 HOXB8 EOMES LHX2 RFX5 TBX19

Study: PMC8650232
